Gene-disease associations from all sources, text mining included, DisGeNET
Organism: Homo sapiens
Each line gives the genes, then the name.

MME, PDGFRA, FIP1L1 -> Marrow hypercellular
COL11A1, COL2A1 -> Marshall syndrome
NFIX, NFIC -> Marshall-Smith syndrome
RAB40AL -> Martin-Probst Deafness-Mental Retardation Syndrome
RFX6 -> Martinez-Frias Syndrome
CEMP1 -> Masaoka-Koga Stage II
CD274 -> Masaoka-Koga Stage III
CD274 -> Masaoka-Koga Stage IVa
CALCA, NOS3, SLC26A4, SMUG1 -> Mass of thyroid gland
BCHE -> Masseter Muscle Spasm
PRKDC, PANX1 -> Massive Hepatic Necrosis
FGF23 -> Massive calcification in paraplegic
SOX18, SOX17 -> Massive edema
CYP26C1 -> Mast cell abnormality
CADM1 -> Mast cell aggregation
FLT3, LIN28B -> Mast cell malignancy
TPM3 -> Masticatory Muscles, Hypertrophy of
KITLG -> Mastocytosis, Bullous
KITLG, KIT, HBM, SERPINB6 -> Mastocytosis, Diffuse Cutaneous
NBN, RAG1, RAG2, NT5E, HEY1 -> Mastoiditis
IL6, SLC19A1, GJD2 -> Maternal Fever
ADRB2, NOS3 -> Maternal Hypotension
CALML3, CSRP3, COTL1, DDAH1 -> Maternal Sepsis
MECP2 -> Maternal anticardiolipin antibody positive
TRIM21 -> Maternal autoimmune disease
DYRK1A -> Maternal fever in pregnancy
DYRK1A -> Maternal first trimester fever
PAH -> Maternal hyperphenylalaninemia
ATP1A3, TSPEAR-AS1, TSPEAR -> Maternal seizures
COL2A1, IRF6, MSX1, NECTIN1, TP63 -> Maternal teratogenic exposure
LAMB3, GJC2 -> Maternal uniparental disomy of chromosome 1
MED18 -> Maternal uniparental disomy of chromosome 20
CYP19A1, POR -> Maternal virilization in pregnancy
CFH -> Matrix Metalloproteinase 8 Measurement
CRYBB2 -> Mature cataract
HNF4A, HNF1A, NR2F2, TTR -> Maturity-Onset Diabetes of the Young, Type 1
INS, INS-IGF2 -> Maturity-onset diabetes of the young, type 10
BLK, FAM167A -> Maturity-onset diabetes of the young, type 11
PHKG2, GPT, KCNJ11 -> Mauriac's syndrome
MMP2 -> Maxillary Diseases
